Childhood Absence Epilepsy
Homo sapiens, DisGeNET, curated associations

UMLS: C4281785
Class: Disease or Syndrome

Associated genes (7):
- GABRB3 (gamma-aminobutyric acid type A receptor subunit beta3): score 0.40; CTD; 1 papers
- CACNA1H (calcium voltage-gated channel subunit alpha1 H): score 0.40; CTD; 0 papers
- JRK (Jrk helix-turn-helix protein): score 0.32; CTD; 1 papers
- CACNA1A (calcium voltage-gated channel subunit alpha1 A): score 0.31; CTD; 1 papers
- EFHC1 (EF-hand domain containing 1): score 0.31; CTD; 0 papers
- CACNA2D2 (calcium voltage-gated channel auxiliary subunit alpha2delta 2): score 0.30; CTD; 1 papers
- KCNK9 (potassium two pore domain channel subfamily K member 9): score 0.30; CTD; 1 papers
